Organism: Sus scrofa
Source: Gene Ontology annotations
Aspect: biological process
Evidence codes: IEA electronic annotation

Genes annotated directly (2):
- BNC1 (basonuclin zinc finger protein 1): involved in, IEA
- SIRT2 (sirtuin 2): involved in, IEA

GO term: positive regulation of oocyte maturation
Any process that activates or increases the frequency, rate or extent of oocyte maturation.
Identifier: GO:1900195
Synonyms: up regulation of oocyte maturation; up-regulation of oocyte maturation; upregulation of oocyte maturation
Parent terms: is a regulation of oocyte maturation; is a positive regulation of cell maturation; is a positive regulation of reproductive process
Regulates: positively regulates oocyte maturation
